GO term: G protein-coupled serotonin receptor signaling pathway
Species: Canis lupus familiaris
Database: Gene Ontology annotations
Description: The series of molecular signals generated as a consequence of a G protein-coupled serotonin receptor binding to one of its physiological ligands.
Identifier: GO:0098664
Synonyms: G-protein coupled serotonin receptor signaling pathway
Parent terms: is a G protein-coupled receptor signaling pathway
Child terms with annotated genes: adenylate cyclase-inhibiting serotonin receptor signaling pathway (8); phospholipase C-activating serotonin receptor signaling pathway (5)
Aspect: biological process
Evidence codes: IEA electronic annotation

Genes annotated directly: involved in, IEA (16):
- CHRM2 (cholinergic receptor muscarinic 2)
- HRH2 (histamine receptor H2)
- HTR7 (5-hydroxytryptamine receptor 7)
- HTR2C (5-hydroxytryptamine receptor 2C)
- HRH1 (histamine receptor H1)
- HRH4 (histamine receptor H4)
- CHRM1 (cholinergic receptor muscarinic 1)
- CHRM5 (cholinergic receptor muscarinic 5)
- LOC106560021 (5-hydroxytryptamine receptor 5B-like)
- HTR4 (5-hydroxytryptamine receptor 4)
- ADRB3 (adrenoceptor beta 3)
- HTR6 (5-hydroxytryptamine receptor 6)
- CHRM3 (cholinergic receptor muscarinic 3)
- CHRM4 (cholinergic receptor muscarinic 4)
- HTR2B (5-hydroxytryptamine receptor 2B)
- HRH3 (histamine receptor H3)

Further genes annotated to more specific terms (10):
A0A8I3NAA7 GNAI1 GNAQ HTR1A HTR1B HTR1D HTR1E HTR1F HTR2A HTR5A
